Organism: Homo sapiens
Source: Enrichr library CellMarker 2024
Set type: marker genes of a cell type
Resource: http://bio-bigdata.hrbmu.edu.cn/CellMarker/

Genes (52):
- CD3G (CD3 gamma subunit of T-cell receptor complex)
- CX3CR1 (C-X3-C motif chemokine receptor 1)
- CD28 (CD28 molecule)
- TAGAP (T cell activation RhoGTPase activating protein)
- LAG3 (lymphocyte activating 3)
- ITGAE (integrin subunit alpha E)
- CD70 (CD70 molecule)
- TNFRSF17 (TNF receptor superfamily member 17)
- HLA-DRA (major histocompatibility complex, class II, DR alpha)
- CXCL10 (C-X-C motif chemokine ligand 10)
- CD247 (CD247 molecule)
- IL7R (interleukin 7 receptor)
- IL2RG (interleukin 2 receptor subunit gamma)
- TNFRSF4 (TNF receptor superfamily member 4)
- GZMB (granzyme B)
- CIITA (class II major histocompatibility complex transactivator)
- TIGIT (T cell immunoreceptor with Ig and ITIM domains)
- STAT1 (signal transducer and activator of transcription 1)
- CD40LG (CD40 ligand)
- PDCD1 (programmed cell death 1)
- CXCL13 (C-X-C motif chemokine ligand 13)
- CD96 (CD96 molecule)
- GZMH (granzyme H)
- CD68 (CD68 molecule)
- CD8A (CD8 subunit alpha)
- TNFRSF8 (TNF receptor superfamily member 8)
- NEDD4 (NEDD4 E3 ubiquitin protein ligase)
- CD4 (CD4 molecule)
- LTB (lymphotoxin beta)
- NCOR2 (nuclear receptor corepressor 2)
- IFNG (interferon gamma)
- GZMK (granzyme K)
- CD3D (CD3 delta subunit of T-cell receptor complex)
- HAVCR2 (hepatitis A virus cellular receptor 2)
- CXCR6 (C-X-C motif chemokine receptor 6)
- JCHAIN (joining chain of multimeric IgA and IgM)
- NKG7 (natural killer cell granule protein 7)
- CD8B (CD8 subunit beta)
- GNLY (granulysin)
- CCR4 (C-C motif chemokine receptor 4)
- THEMIS (thymocyte selection associated)
- HLA-E (major histocompatibility complex, class I, E)
- FOXP3 (forkhead box P3)
- CD27 (CD27 molecule)
- CTLA4 (cytotoxic T-lymphocyte associated protein 4)
- IDO1 (indoleamine 2,3-dioxygenase 1)
- CD3E (CD3 epsilon subunit of T-cell receptor complex)
- IL2RA (interleukin 2 receptor subunit alpha)
- PRF1 (perforin 1)
- CD2 (CD2 molecule)
- CD69 (CD69 molecule)
- GZMA (granzyme A)

Set: T Cell Lung Human
